Organism: Gallus gallus
Source: Gene Ontology annotations
Aspect: biological process
Evidence codes: IEA electronic annotation

Genes annotated directly (1):
- RAB26 (RAB26, member RAS oncogene family): involved in, IEA

Further genes annotated to more specific terms (7):
FGF10, IGSF3, NOTCH2, PTF1A, TGFB2, TGFB3, WLS

GO term: exocrine system development
Progression of the exocrine system over time, from its formation to a mature structure. The exocrine system is a system of hormones and glands, where the glands secrete straight to a target site via ducts or tubes. The human exocrine system includes the salivary glands, sweat glands and many glands of the digestive system.
Identifier: GO:0035272
Parent terms: is a system development; is a animal gross anatomical part developmental process
Child terms with annotated genes: salivary gland development (4); exocrine pancreas development (2); lacrimal gland development (2)
